Gene set: PMC6547541-13059 2019 1713 MOESM2 ESM.xlsx-PageRank DN-Unnamed 43
Species: Homo sapiens
Database: Enrichr library Rummagene signatures
Study: PMC6547541
Set type: gene sets mined from supplementary tables of open-access papers
Resource: https://rummagene.com/

Labelled down (147):
- E2F1 (E2F transcription factor 1)
- EEF2 (eukaryotic translation elongation factor 2)
- ESR1 (estrogen receptor 1)
- FABP4 (fatty acid binding protein 4)
- FGF10 (fibroblast growth factor 10)
- FZD5 (frizzled class receptor 5)
- HIF1A (hypoxia inducible factor 1 subunit alpha)
- HINT1 (histidine triad nucleotide binding protein 1)
- HNRNPR (heterogeneous nuclear ribonucleoprotein R)
- ILK (integrin linked kinase)
- IRAK1 (interleukin 1 receptor associated kinase 1)
- IRF5 (interferon regulatory factor 5)
- IRF6 (interferon regulatory factor 6)
- IRF7 (interferon regulatory factor 7)
- ITGA6 (integrin subunit alpha 6)
- KDM6A (lysine demethylase 6A)
- LMNA (lamin A/C)
- LTF (lactotransferrin)
- MAF1 (MAF1 negative regulator of RNA polymerase III)
- MAVS (mitochondrial antiviral signaling protein)
- MECP2 (methyl-CpG binding protein 2)
- MED1 (mediator complex subunit 1)
- MED12 (mediator complex subunit 12)
- MED25 (mediator complex subunit 25)
- MEGF8 (multiple EGF like domains 8)
- MIF4GD (MIF4G domain containing)
- MKKS (MKKS centrosomal shuttling protein)
- MLLT1 (MLLT1 super elongation complex subunit)
- MNAT1 (MNAT1 component of CDK activating kinase)
- MNDA (myeloid cell nuclear differentiation antigen)
- MNT (MAX network transcriptional repressor)
- MRTFA (myocardin related transcription factor A)
- MRTFB (myocardin related transcription factor B)
- MTA1 (metastasis associated 1)
- MTA2 (metastasis associated 1 family member 2)
- MTG1 (mitochondrial ribosome associated GTPase 1)
- MYBBP1A (MYB binding protein 1a)
- NEDD4L (NEDD4 like E3 ubiquitin protein ligase)
- NFE2L3 (NFE2 like bZIP transcription factor 3)
- NFKB2 (nuclear factor kappa B subunit 2)
- NFKBIB (NFKB inhibitor beta)
- NFYC (nuclear transcription factor Y subunit gamma)
- NKX6-1 (NK6 homeobox 1)
- NME1-NME2 (NME1-NME2 readthrough)
- NME2 (NME/NM23 nucleoside diphosphate kinase 2)
- NME2P1 (NME2 pseudogene 1)
- NOS1 (nitric oxide synthase 1)
- NPAS2 (neuronal PAS domain protein 2)
- NR2F2 (nuclear receptor subfamily 2 group F member 2)
- NR2F6 (nuclear receptor subfamily 2 group F member 6)
- NR5A2 (nuclear receptor subfamily 5 group A member 2)
- NSD3 (nuclear receptor binding SET domain protein 3)
- ORC1 (origin recognition complex subunit 1)
- P2RY1 (purinergic receptor P2Y1)
- PARP10 (poly(ADP-ribose) polymerase family member 10)
- PATZ1 (POZ/BTB and AT hook containing zinc finger 1)
- PAWR (pro-apoptotic WT1 regulator)
- PBX1 (PBX homeobox 1)
- PDPK1 (3-phosphoinositide dependent protein kinase 1)
- PDPK2P (3-phosphoinositide dependent protein kinase 2, pseudogene)
- PIM1 (Pim-1 proto-oncogene, serine/threonine kinase)
- PINK1 (PTEN induced kinase 1)
- PIWIL2 (piwi like RNA-mediated gene silencing 2)
- PLA2G10 (phospholipase A2 group X)
- PLA2G1B (phospholipase A2 group IB)
- POFUT1 (protein O-fucosyltransferase 1)
- PRKD2 (protein kinase D2)
- PRKDC (protein kinase, DNA-activated, catalytic subunit)
- PROX1 (prospero homeobox 1)
- PSMB10 (proteasome 20S subunit beta 10)
- PTK2B (protein tyrosine kinase 2 beta)
- PTPA (protein phosphatase 2 phosphatase activator)
- PTPN22 (protein tyrosine phosphatase non-receptor type 22)
- PYHIN1 (pyrin and HIN domain family member 1)
- RAF1 (Raf-1 proto-oncogene, serine/threonine kinase)
- RB1CC1 (RB1 inducible coiled-coil 1)
- RBM14 (RNA binding motif protein 14)
- RBM14-RBM4 (RBM14-RBM4 readthrough)
- RBM15B (RNA binding motif protein 15B)
- RBPJ (recombination signal binding protein for immunoglobulin kappa J region)
- RBX1 (ring-box 1)
- REL (REL proto-oncogene, NF-kB subunit)
- RGS2 (regulator of G protein signaling 2)
- RNF40 (ring finger protein 40)
- RPL9 (ribosomal protein L9)
- RPLP0 (ribosomal protein lateral stalk subunit P0)
- RPLP0P6 (ribosomal protein lateral stalk subunit P0 pseudogene 6)
- RPS6KB2 (ribosomal protein S6 kinase B2)
- RUVBL2 (RuvB like AAA ATPase 2)
- S1PR1 (sphingosine-1-phosphate receptor 1)
- SATB1 (SATB homeobox 1)
- SCYL1 (SCY1 like pseudokinase 1)
- SEC16B (SEC16 homolog B, endoplasmic reticulum export factor)
- SF3B4 (splicing factor 3b subunit 4)
- SFPQ (splicing factor proline and glutamine rich)
- SLC9A1 (solute carrier family 9 member A1)
- SMAD1 (SMAD family member 1)
- SMAD6 (SMAD family member 6)
- SMO (smoothened, frizzled class receptor)
- SMYD3 (SET and MYND domain containing 3)
- SNRNP70 (small nuclear ribonucleoprotein U1 subunit 70)
- SNRPA (small nuclear ribonucleoprotein polypeptide A)
- SOX8 (SRY-box transcription factor 8)
- SPRED2 (sprouty related EVH1 domain containing 2)
- SRCAP (Snf2 related CREBBP activator protein)
- SRPK1 (SRSF protein kinase 1)
- STRAP (serine/threonine kinase receptor associated protein)
- SUB1 (SUB1 regulator of transcription)
- SUPT5H (SPT5 homolog, DSIF elongation factor subunit)
- TAF15 (TATA-box binding protein associated factor 15)
- TAF8 (TATA-box binding protein associated factor 8)
- TARBP2 (TARBP2 subunit of RISC loading complex)
- TCF3 (transcription factor 3)
- TEAD4 (TEA domain transcription factor 4)
- TET2 (tet methylcytosine dioxygenase 2)
- TFAM (transcription factor A, mitochondrial)
- TFE3 (transcription factor binding to IGHM enhancer 3)
- TFPT (TCF3 fusion partner)
- THRAP3 (thyroid hormone receptor associated protein 3)
- TNFRSF1B (TNF receptor superfamily member 1B)
- TNFSF13 (TNF superfamily member 13)
- TNIP2 (TNFAIP3 interacting protein 2)
- TOP1 (DNA topoisomerase I)
- TP53INP1 (tumor protein p53 inducible nuclear protein 1)
- TRABD (TraB domain containing)
- TRAF7 (TNF receptor associated factor 7)
- TRIB2 (tribbles pseudokinase 2)
- TRIM11 (tripartite motif containing 11)
- TRIM24 (tripartite motif containing 24)
- TRIM8 (tripartite motif containing 8)
- TSKU (tsukushi, small leucine rich proteoglycan)
- U2AF2 (U2 small nuclear RNA auxiliary factor 2)
- UBXN2A (UBX domain protein 2A)
- USP16 (ubiquitin specific peptidase 16)
- VTN (vitronectin)
- WWC1 (WW and C2 domain containing 1)
- XRCC6 (X-ray repair cross complementing 6)
- YAP1 (Yes1 associated transcriptional regulator)
- ZBTB16 (zinc finger and BTB domain containing 16)
- ZBTB3 (zinc finger and BTB domain containing 3)
- ZFHX3 (zinc finger homeobox 3)
- ZFP36 (ZFP36 zinc finger CCCH-type)
- ZMIZ2 (zinc finger MIZ-type containing 2)
- ZNF205 (zinc finger protein 205)
- ZNF219 (zinc finger protein 219)
- ZNF513 (zinc finger protein 513)
- ZNF704 (zinc finger protein 704)
